# Dexamethasone

Organism: Homo sapiens
Source: Harmonizome dataset HMDB Metabolites of Enzymes
Set type: metabolite
Association: protein-metabolite associations by manual literature curation
Measurement: association by literature curation

A fluorinated steroid that is 9-fluoropregna-1,4-diene substituted by hydroxy groups at positions 11, 17 and 21, a methyl group at position 16 and oxo groups at positions 3 and 20. It is a synthetic member of the class of glucocorticoids. (Chemical Entities of Biological Interest Ontology, CHEBI_41879)

Genes (25):
- ABCB1 (ATP binding cassette subfamily B member 1)
- ABCB11 (ATP binding cassette subfamily B member 11)
- ABCC2 (ATP binding cassette subfamily C member 2)
- ABCG2 (ATP binding cassette subfamily G member 2 (JR blood group))
- ANXA1 (annexin A1)
- CYP11A1 (cytochrome P450 family 11 subfamily A member 1)
- CYP17A1 (cytochrome P450 family 17 subfamily A member 1)
- CYP19A1 (cytochrome P450 family 19 subfamily A member 1)
- CYP1A1 (cytochrome P450 family 1 subfamily A member 1)
- CYP1B1 (cytochrome P450 family 1 subfamily B member 1)
- CYP2A6 (cytochrome P450 family 2 subfamily A member 6)
- CYP2B6 (cytochrome P450 family 2 subfamily B member 6)
- CYP2C19 (cytochrome P450 family 2 subfamily C member 19)
- CYP2C8 (cytochrome P450 family 2 subfamily C member 8)
- CYP2C9 (cytochrome P450 family 2 subfamily C member 9)
- CYP2D6 (cytochrome P450 family 2 subfamily D member 6 (gene/pseudogene))
- CYP2E1 (cytochrome P450 family 2 subfamily E member 1)
- CYP3A4 (cytochrome P450 family 3 subfamily A member 4)
- CYP3A43 (cytochrome P450 family 3 subfamily A member 43)
- CYP3A5 (cytochrome P450 family 3 subfamily A member 5)
- CYP3A7 (cytochrome P450 family 3 subfamily A member 7)
- CYP4A11 (cytochrome P450 family 4 subfamily A member 11)
- NOS2 (nitric oxide synthase 2)
- NR0B1 (nuclear receptor subfamily 0 group B member 1)
- SLCO1A2 (solute carrier organic anion transporter family member 1A2)

Link: http://www.hmdb.ca/metabolites/HMDB15364
